Gene list: mmxd complex
Species: Homo sapiens
Database: Harmonizome dataset COMPARTMENTS Text-mining Protein Localization Evidence Scores
Description: A protein complex that contains the proteins MMS19, MIP18 and XPD, localizes to mitotic spindle during mitosis, and is required for proper chromosome segregation. (Gene Ontology, GO_0071817)
Set type: cellular component
Association: protein-cellular component associations from automated text-mining of biomedical literature
Measurement: association by text-mining

Genes (7):
CIAO1 MMS19 CIAO2B SLC25A5 BOLL ERCC2 MMD
